GO term: protein tyrosine kinase activator activity
Species: Sus scrofa
Database: Gene Ontology annotations
Description: Increases the activity of a protein tyrosine kinase, an enzyme which phosphorylates a tyrosyl phenolic group on a protein.
Identifier: GO:0030296
Parent terms: is a protein kinase activator activity
Child terms with annotated genes: transmembrane receptor protein tyrosine kinase activator activity (9); receptor signaling protein tyrosine kinase activator activity (2)
Aspect: molecular function
Evidence codes: IBA biological aspect of ancestor; IEA electronic annotation; ISS sequence or structural similarity

Genes annotated directly (3):
- AFAP1L2 (actin filament associated protein 1 like 2): enables, IBA; IEA
- CD24: enables, IBA; IEA
- GHRL (ghrelin and obestatin prepropeptide): enables, IEA; ISS

Genes annotated directly: enables, IEA (6):
- HTR2A (5-hydroxytryptamine receptor 2A)
- GRM5 (glutamate metabotropic receptor 5)
- ERBB3 (erb-b2 receptor tyrosine kinase 3)
- PAK2 (p21 (RAC1) activated kinase 2)
- ABI1 (abl interactor 1)
- STAP1 (signal transducing adaptor family member 1)

Further genes annotated to more specific terms (11):
AGRN, ALKAL1, ALKAL2, ANGPT4, DGKQ, EGF, EREG, GREM1, HBEGF, NGF, VEGFA
